# TNFSF10

Organism: Homo sapiens
Source: Harmonizome dataset MSigDB Cancer Gene Co-expression Modules
Set type: co-expressed gene
Association: gene-gene associations by co-expression of genes across collections of microarray samples
Measurement: gene expression by microarray or RNA-seq

tumor necrosis factor (ligand) superfamily, member 10. The protein encoded by this gene is a cytokine that belongs to the tumor necrosis factor (TNF) ligand family. This protein preferentially induces apoptosis in transformed and tumor cells, but does not appear to kill normal cells although it is expressed at a significant level in most normal tissues. This protein binds to several members of TNF receptor superfamily including TNFRSF10A/TRAILR1, TNFRSF10B/TRAILR2, TNFRSF10C/TRAILR3, TNFRSF10D/TRAILR4, and possibly also to TNFRSF11B/OPG. The activity of this protein may be modulated by binding to the decoy receptors TNFRSF10C/TRAILR3, TNFRSF10D/TRAILR4, and TNFRSF11B/OPG that cannot induce apoptosis. The binding of this protein to its receptors has been shown to trigger the activation of MAPK8/JNK, caspase 8, and caspase 3. Alternatively spliced transcript variants encoding different isoforms have been found for this gene. [provided by RefSeq, Jul 2010] (NCBI Entrez Gene Database, 8743)

Genes (30):
- AIF1 (allograft inflammatory factor 1)
- APOBEC3A (apolipoprotein B mRNA editing enzyme catalytic subunit 3A)
- ARRB2 (arrestin beta 2)
- C5AR1 (complement C5a receptor 1)
- CCR1 (C-C motif chemokine receptor 1)
- CLEC7A (C-type lectin domain containing 7A)
- CSF3R (colony stimulating factor 3 receptor)
- DPEP2 (dipeptidase 2)
- EVI2B (ecotropic viral integration site 2B)
- FCGR2A (Fc gamma receptor IIa)
- FPR1 (formyl peptide receptor 1)
- HCK (HCK proto-oncogene, Src family tyrosine kinase)
- IGSF6 (immunoglobulin superfamily member 6)
- LILRA2 (leukocyte immunoglobulin like receptor A2)
- LST1 (leukocyte specific transcript 1)
- LY96 (lymphocyte antigen 96)
- MNDA (myeloid cell nuclear differentiation antigen)
- MYO1F (myosin IF)
- NCF2 (neutrophil cytosolic factor 2)
- P2RY13 (purinergic receptor P2Y13)
- PILRA (paired immunoglobin like type 2 receptor alpha)
- PLXNC1 (plexin C1)
- RGS2 (regulator of G protein signaling 2)
- S100A4 (S100 calcium binding protein A4)
- SDCBP (syndecan binding protein)
- SECTM1 (secreted and transmembrane 1)
- SPI1 (Spi-1 proto-oncogene)
- TLR1 (toll like receptor 1)
- TNFSF10 (TNF superfamily member 10)
- UBE2D1 (ubiquitin conjugating enzyme E2 D1)

Link: http://www.broadinstitute.org/gsea/msigdb/cards/GNF2_TNFSF10
